Organism: Homo sapiens
Source: Harmonizome dataset GeneRIF Biological Term Annotations
Set type: biological term
Association: gene-biological term associations from literature-supported statements describing functions of genes
Measurement: association by literature curation

Genes (91):
- SLC6A4 (solute carrier family 6 member 4)
- CFI (complement factor I)
- NFE2L2 (NFE2 like bZIP transcription factor 2)
- LY96 (lymphocyte antigen 96)
- GUCY1B1 (guanylate cyclase 1 soluble subunit beta 1)
- DRD4 (dopamine receptor D4)
- IL18 (interleukin 18)
- TNFAIP3 (TNF alpha induced protein 3)
- F3 (coagulation factor III, tissue factor)
- CRHBP (corticotropin releasing hormone binding protein)
- TNF (tumor necrosis factor)
- KRT5 (keratin 5)
- NEFH (neurofilament heavy chain)
- ANK3 (ankyrin 3)
- NGF (nerve growth factor)
- CSF1 (colony stimulating factor 1)
- MIF (macrophage migration inhibitory factor)
- TLR2 (toll like receptor 2)
- EGF (epidermal growth factor)
- IL33R (interleukin 33 receptor)
- NR3C1 (nuclear receptor subfamily 3 group C member 1)
- KIT (KIT proto-oncogene, receptor tyrosine kinase)
- IL1B (interleukin 1 beta)
- CALCA (calcitonin related polypeptide alpha)
- HSPA4 (heat shock protein family A (Hsp70) member 4)
- LBP (lipopolysaccharide binding protein)
- TIMP1 (TIMP metallopeptidase inhibitor 1)
- S100B (S100 calcium binding protein B)
- CAV1 (caveolin 1)
- MERTK (MER proto-oncogene, tyrosine kinase)
- GH1 (growth hormone 1)
- TGFB1 (transforming growth factor beta 1)
- ADIPOQ (adiponectin, C1Q and collagen domain containing)
- CCL2 (C-C motif chemokine ligand 2)
- CRP (C-reactive protein)
- SDC1 (syndecan 1)
- IL10 (interleukin 10)
- TLR9 (toll like receptor 9)
- ARG1 (arginase 1)
- FKBP5 (FKBP prolyl isomerase 5)
- ADRB2 (adrenoceptor beta 2)
- NLRP3 (NLR family pyrin domain containing 3)
- VEGFA (vascular endothelial growth factor A)
- IL6 (interleukin 6)
- MT-ND1 (mitochondrially encoded NADH dehydrogenase 1)
- GABRA2 (gamma-aminobutyric acid type A receptor subunit alpha2)
- CD40LG (CD40 ligand)
- ADRA1A (adrenoceptor alpha 1A)
- HABP2 (hyaluronan binding protein 2)
- AVP (arginine vasopressin)
- TLR4 (toll like receptor 4)
- NR3C2 (nuclear receptor subfamily 3 group C member 2)
- NQO1 (NAD(P)H quinone dehydrogenase 1)
- PCSK9 (proprotein convertase subtilisin/kexin type 9)
- CPB2 (carboxypeptidase B2)
- P2RY12 (purinergic receptor P2Y12)
- CACNA1A (calcium voltage-gated channel subunit alpha1 A)
- SELL (selectin L)
- MAOA (monoamine oxidase A)
- CCL5 (C-C motif chemokine ligand 5)
- HSP90AA1 (heat shock protein 90 alpha family class A member 1)
- HSPA1A (heat shock protein family A (Hsp70) member 1A)
- ICAM1 (intercellular adhesion molecule 1)
- CXCL8 (C-X-C motif chemokine ligand 8)
- POMC (proopiomelanocortin)
- HMGB1 (high mobility group box 1)
- C5 (complement C5)
- TNNI3 (troponin I3, cardiac type)
- SELE (selectin E)
- MBL2 (mannose binding lectin 2)
- CCR2 (C-C motif chemokine receptor 2)
- CXCL5 (C-X-C motif chemokine ligand 5)
- NPY (neuropeptide Y)
- CD14 (CD14 molecule)
- IL11 (interleukin 11)
- COMT (catechol-O-methyltransferase)
- COL4A2 (collagen type IV alpha 2 chain)
- MMP28 (matrix metallopeptidase 28)
- PF4 (platelet factor 4)
- KRT14 (keratin 14)
- BDNF (brain derived neurotrophic factor)
- IL4 (interleukin 4)
- NFKB1 (nuclear factor kappa B subunit 1)
- PDYN (prodynorphin)
- F2 (coagulation factor II, thrombin)
- SERPINE1 (serpin family E member 1)
- GPT (glutamic--pyruvic transaminase)
- MTHFR (methylenetetrahydrofolate reductase)
- APOE (apolipoprotein E)
- COL4A1 (collagen type IV alpha 1 chain)
- LPA (lipoprotein(a))

Gene list: trauma
Damage inflicted on the body as the direct or indirect result of an external force, with or without disruption of structural continuity. (Experimental Factor Ontology, EFO_0000546)
